Organism: Mus musculus
Source: miEAA, NPInter mature

microRNAs (16):
mmu-miR-15b-5p mmu-miR-103-3p mmu-miR-6342 mmu-miR-6419 mmu-miR-503-5p mmu-miR-1907 mmu-miR-16-5p mmu-miR-339-5p mmu-miR-139-5p mmu-miR-15a-5p mmu-miR-195a-5p mmu-miR-6353 mmu-miR-497a-5p mmu-miR-322-5p mmu-miR-107-3p mmu-miR-378a-3p

microRNA set: Ttll4
